GO term: 20-hydroxy-leukotriene B4 omega oxidase activity
Species: Homo sapiens
Database: Gene Ontology annotations
Description: Catalysis of the reaction: 20-hydroxy-leukotriene B4 + O2 + reduced [NADPH-hemoprotein reductase] = 20-oxo-leukotriene B4 + H+ + 2 H2O + oxidized [NADPH-hemoprotein reductase].
Identifier: GO:0097258
Synonyms: 20-hydroxy-leukotriene B4 omega-oxidase activity
Parent terms: is a monooxygenase activity; is a oxidoreductase activity, acting on CH-OH group of donors
Aspect: molecular function
Evidence codes: EXP inferred from experiment; IDA direct assay; IEA electronic annotation; TAS traceable author statement

Genes annotated directly (2):
- CYP4F3 (cytochrome P450 family 4 subfamily F member 3): enables, EXP PMID:9675028; IDA PMID:9675028; TAS; IEA
- CYP4F2 (cytochrome P450 family 4 subfamily F member 2): enables, TAS
